# GAGGUAU

Organism: Rattus norvegicus
Source: miEAA, miRBase Seed family mature

microRNAs (1):
rno-miR-202-3p
